IQCJ-SCHIP1-AS1
Homo sapiens, Enrichr library lncHUB lncRNA Co-Expression

Set type: genes whose expression correlates most with the named gene across public RNA-seq samples
Resource: https://amp.pharm.mssm.edu/lnchub/

Genes (100):
KCNRG TAS2R3 GPR21 OR11H1 OR13H1 PRSS48 POU5F2 ADAM20 ASH1L POTEM OR2D3 SETBP1 UBN2 TAS2R39 OR52D1 BTBD18 TAS2R4 SPIN2A CACNB4 OR51I2 LPP ZBTB20 TAS2R13 BLTP1 CHD2
UTRN ALMS1 SPDYE2 LCOR TAS2R30 WDR74 KMT2E OR11H2 NFAT5 PHC3 MAK OR1L6 OR5P3 AGO3 KMT2C INO80D NF1 SPDYE16 SPDYE2B TAS2R19 TNRC6B RC3H1 ZNF852 ZNF124 SYNE1
OR51F2 OR52H1 USF3 DIP2C-AS1 CDR1 OR51C1 TAS2R31 OR14A2 POTEH ZNF460 OR51B6 OR1L4 VPS13B RGPD8 ZNF782 OR2D2 SPATA31G1 HELZ ANKRD36 RGPD6 ELK4 TAS2R50 SLC60A2 SPDYE5 BAZ2B
SPDYE21 BIRC6 KMT2A GCNT7 POTEG ZFHX3 OR2A2 LDHAL6B OCLM MGA NFIA GPR52 SHPRH ETDC OR52B6 OR11H12 OR51M1 ZNF483 RGPD5 GDAP2 MBD5 PBOV1 ANKRD36B C11orf65 OR5P2
